negative regulation of retrograde transport, endosome to Golgi
Sus scrofa, Gene Ontology annotations

Any process that stops, prevents or reduces the frequency, rate or extent of retrograde transport, endosome to Golgi.

Identifier: GO:1905280
Synonyms: down regulation of retrograde (endosome to Golgi) transport; down regulation of retrograde transport, endosome to Golgi; down-regulation of retrograde (endosome to Golgi) transport; down-regulation of retrograde transport, endosome to Golgi; downregulation of retrograde (endosome to Golgi) transport; downregulation of retrograde transport, endosome to Golgi
Parent terms: is a negative regulation of intracellular transport; is a regulation of retrograde transport, endosome to Golgi
Regulates: negatively regulates retrograde transport, endosome to Golgi
Aspect: biological process
Evidence codes: IEA electronic annotation

Genes annotated directly (1):
- ARFIP1 (ADP ribosylation factor interacting protein 1): involved in, IEA
